Set: GOMF_BILE_ACID_BINDING
Species: Mus musculus
Database: MSigDB 2026.2.Mm, GO molecular function
Description: bile acid binding
Exact source: GO:0032052

Members (17):
Akr1c12, Akr1c13, Akr1c14, Akr1c18, Akr1c19, Akr1c20, Akr1c21, Akr1c6, Akr1cl, Fabp1, Napepld, Nr1h4, Pla2g1b, Pygl, Stard5, Tulp3, Vdr
